# cytosol

Organism: Homo sapiens
Source: Harmonizome dataset GeneRIF Biological Term Annotations
Set type: biological term
Association: gene-biological term associations from literature-supported statements describing functions of genes
Measurement: association by literature curation

The part of the cytoplasm that does not contain organelles but which does contain other particulate matter, such as protein complexes. (Gene Ontology, GO_0005829)

Genes (262):
ACOT8 ACVR1 AIFM1 AKT1 ALB ALDH7A1 ALDOA ANXA4 APOA1 APOBEC3A APOBEC3B APOBEC3G APOE APP ARHGDIA ARHGEF1 ARMS2 ATP6V1E1 ATP6V1E2 ATP6V1G3 ATP7B AURKA BAAT BAG6 BAX
BCAP31 BCL2 BCL2L1 BCL2L10 BEST1 BID BIK BOK BST2 CA2 CA4 CALHM1 CAPN1 CAPN2 CASP2 CASP3 CASP6 CASP7 CASP8 CASP9 CAST CAT CC2D1A CD209 CD4
CD99 CDKN1A CERK CFTR CHAT CITED1 CLU COMMD1 COMT CREB1 CTNND1 CTNND2 CTSB CTSD CTSL CXCL8 DAXX DERL1 DHX36 DHX9 DIABLO DNAJA3 DNAJC2 DNAJC6 DNM1L
DPP9 DSG2 DYRK3 EDEM1 EGF ELANE ENG ENGASE EPHB2 ERAP1 ERN2 FASN FBXW11 FHIT FOXO3 FOXRED2 GAPDH GCHFR GET3 GFER GNA12 GNA13 GNLY GOLGA4 GRB2
GSK3B GSTA1 GZMB HID1 HIF1A HLA-G HSP90AA1 HSP90AB1 HSPA5 HTN3 HTRA1 HTRA2 HTT ICMT IDE IFNB1 IL6 INS INSIG1 IRAK1 JUP KCNH2 KIF2A LCK LGALS8
LYPLA1 MAD2L1BP MAP3K2 MAP3K7 MAPK1 MAPK3 MAPK8 MARCHF7 MARK2 MAVS MCL1 MIF MKNK1 MLST8 MLXIPL MMP3 MOCS3 MSH3 MSRA MSRB2 MTOR MTRR NADK2 NAXD NCOA4
NEU1 NEU3 NF1 NFATC3 NFATC4 NFKB1 NFS1 NGLY1 NMNAT1 NMT1 NOS3 NPC1 NPC1L1 NR2C2 NR4A1 NR4A2 OTC PDCD6IP PDE5A PDIA3 PDPK1 PEX11G PEX19 PEX26 PEX5
PEX7 PGAM5 PHB1 PIK3CG PIN1 PINK1 PKP3 PLAU PLCB2 PLCB3 PLK1 PMAIP1 PPARG PRDX2 PRDX4 PRKCA PRKCB PRKN PRNP PRUNE2 PTGES3 PTPRE PTRH2 RAB27A RAB7A
RABL6 RAC1 RCN2 RHOA RIGI RNF5 RNH1 RPS3 RPS6KA1 RPTOR RYR2 S100A9 S100B SERPINB5 SFN SGTA SIRT1 SIRT3 SIVA1 SLC16A1 SLC2A4 SLC31A2 SLC8A1 SLC9A3 SNCA
SOD1 SOD2 SOS2 SOX4 SPPL2B SRI SRSF1 STAT3 STING1 SULT1A3 SULT2B1 SYVN1 TAB2 TIAM1 TNF TNKS TOLLIP TOMM34 TP53 TP63 TRAF6 TRIM22 TRNT1 TRPM2 TTR
TXNDC16 TYMP UBQLN1 UBXN1 USP7 USP9X UVRAG VCP VDAC2 VEGFA XPO1 ZNF268
